Organism: Caenorhabditis elegans
Source: Gene Ontology annotations
Aspect: biological process
Evidence codes: IBA biological aspect of ancestor; IMP mutant phenotype

Genes annotated directly (3):
- vps-41: involved in, IMP PMID:9159129
- spe-39 (Spermatogenesis-defective protein 39): involved in, IMP PMID:19109425
- lgmn-1 (legumain): involved in, IBA

GO term: vacuolar protein processing
Protein processing that takes place in the vacuole. Most protein processing in the vacuole represents proteolytic cleavage of precursors to form active enzymes.
Identifier: GO:0006624
Parent terms: is a protein processing
